microRNA set: molecular adaptor activity
Species: Mus musculus
Database: miEAA, miRPathDB GO Molecular function mature

microRNAs (2):
mmu-miR-291a-5p, mmu-miR-291b-5p
